Organism: Homo sapiens
Source: miEAA, TransmiR Transcription factors precursor

microRNAs (1):
hsa-mir-15a

microRNA set: PRKCA
